Disease: Synpolydactyly 2
Species: Homo sapiens
Database: Rat Genome Database disease ontology annotations
Identifier: DOID:9001994
Synonyms: FBLN1-RELATED CONDITION; SPD2; SYNPOLYDACTYLY, 3/3-PRIME/4, ASSOCIATED WITH METACARPAL AND METATARSAL SYNOSTOSES; SYNPOLYDACTYLY TYPE 2
Parent terms: is a synpolydactyly; is a polydactyly; is a Congenital Foot Deformities; is a Congenital Hand Deformities
Evidence codes: IAGP association of genotype and phenotype

Genes annotated directly (1):
- FBLN1 (fibulin 1): IAGP from ClinVar; IAGP from ClinVar PMID:25741868; IAGP from ClinVar PMID:28492532
